# ASCL1 (achaete-scute family bHLH transcription factor 1) (part 1 of 6)

Organism: Homo sapiens
Source: GTRD 20.06
Method: at least one ChIP-seq meta-cluster of the factor in the promoter, -1000 to +100 bp from the transcription start site

Bound genes (15939):
IL9R, ESPNL, PRR14, AC113133.1, HDGFL2, NCOR2, RAPGEF5, ACTG1P16, TMEM217, ARHGAP27, AAMDC, AC090844.2, TMCC2, ENSG00000249514, MS4A8, N4BP2L1, NRBF2, ENSG00000227710, RHOB, EDRF1-AS1, SERAC1, CIART, OR8B12, CPSF6, DNAJB2,
NCOA6, ENSG00000257379, LINC01091, LDHA, LRRD1, DNAJC5B, ENSG00000226565, ENSG00000259238, ADD1, MAGOH, ENSG00000226683, ZNF70, TRIM39, RTKN, AC115622.1, GPR142, ZNF385C, OAT, ENSG00000228043, PCNX3, AC068295.1, HORMAD1, LINC02032, TRIM24, FBXO40,
SLC6A13, STAU1, LMF2, TMEM210, AC108206.1, MIR4264, CTSK, MIR4446, CFAP298, ARPC1B, MRPS14, PARVB, RNU6-742P, MC4R, AL136964.1, ENSG00000266707, AL022323.2, ATP5PB, RPH3AL, ARHGAP17, SH3PXD2A, ALOXE3, ENSG00000279590, RNU1-58P, TMED8,
KLRK1, MRPL52, FAM13C, YWHAZ, ENSG00000277460, TFRC, MGAT3, HOOK1, ENSG00000279689, MRPL40, ZNF200, ENSG00000277544, HCFC1R1, MIR4466, ANXA3, MAP4K4, WDR48, LINC02720, DIRAS2, PTPRD, TSPAN1, FTO, CCAR1, NDUFAB1, ITSN1,
ENGASE, ENSG00000258417, NEIL2, RNU6-1267P, BPI, AC100793.2, ACOX1, LINC-PINT, SUB1, ENSG00000148362, ENSG00000219992, NECTIN4, ACTN3, TNS3, LINC02251, LOC105377203, AC123912.1, LINC01619, EEF1D, ZNF646, ACADM, TMEM120A, IRAK4, DHRS13, ENSG00000227036,
BRI3BP, RN7SKP30, ABHD13, RPL13P7, LOC100421385, MAPK14, LOC105371062, MLKL, ADAMTS7P4, CCDC124, GBA1LP, IER3IP1, U2AF2, NSMCE4A, AC069307.1, ENSG00000257228, SLC27A2, SHISA7, CWC25, COPS8, KRT18P14, ALPL, FRMPD2, LOC124901990, MIR9-3HG,
ENSG00000235991, ANAPC10, AFAP1, ENSG00000280270, MRPL46, WIPI1, MIR4697HG, LOC101927588, PPT1, LINC01215, SMC5, ZFP1, ABI2, AL807752.2, EIF2B4, YOD1, ZNF787, GSTA4, PSME1, GMPPA, AC245187.2, H2BC13, ARMC10, TAOK2, CEP162,
AC026585.1, SMARCB1, PLAA, MARCKS, INA, PGGT1B, CUL3, ENSG00000280198, CYP51A1-AS1, ENSG00000253348, ANKRD11-DT, SOAT1, MAP1A, CAMK2N2, ANKHD1-EIF4EBP3, MYO1A, DYSF, LRRC37A3, FAM3C, SMAP2, ENTPD2, MKRN1, GTPBP1, MIR548E, LOC390332,
SRPK2, BCAR1, MRPS27, TACO1, LHX4, ZFTRAF1, TMEM204, OTUB1, ASIC1, CCDC47, HSD17B6, ESS2, AL354707.1, FOXL2, GCLM, ENSG00000230140, ENSG00000198948, MTCO3P44, NOS1AP, LMNA, ENSG00000237530, LNCTAM34A, MIR4648, ENSG00000254182, ENSG00000232832,
AL121584.1, ENSG00000270866, ZNF627, AC103740.2, ZBTB35, LNCMB1, LINC00871, ENSG00000233098, ZDHHC11, AL355490.2, TNFRSF25, RUNDC3A, RIOK3, ADRM1, ZMAT5, CALB2, PAF1, UBA5, LZTR1, ZNF475, CDKL5, ENSG00000180071, AP001062.2, IMMT, CDC42BPA,
RN7SL653P, CDC25B, ROBO2, ENSG00000257520, FRMD4B, ABCA5, CLUL1, SEPTIN2P1, SLAIN1, AOC3, PPM1A, PIP4K2C, PKMYT1, MIR22HG, AIF1L, ITPKA, PRPF31, MOK, WLS, ATP5F1D, SH2D1B, BRD10, ENSG00000262352, SNX29, NEDD4L,
HES4, RNF146, KCNJ2-AS1, ENPP7P8, C2orf76, RUNDC3B, ISCA1, AFG1L, CATSPERQ, BPIFA1, ENSG00000275448, ISL1-DT, EEF1AKMT3, MAP7-AS1, ERBB4, ENSG00000269637, IL6R-AS1, SIGLEC1, FLVCR1, TOB1, CDCA3, ENSG00000254192, ENSG00000238045, APOBEC4, KLHL35,
GCAT, EIF2S3, PPP2CB, FMNL3, RBM10, BRF1, THSD7B, ATAD2, AL158832.1, TPM3, AC121757.1, CABP1, ENSG00000226900, ENSG00000268790, CPM, DNAJC28, ATG4A, CFAP298-TCP10L, LINC00515, SYNPO, SLC45A4-AS1, MRPS11, KRT83, MIR518C, ENSG00000235386,
SLC10A7, ENSG00000233810, CKLF, RPL23AP82, AJUBA, LAT, LINC02882, ENSG00000237118, BTG1, LINC00348, ENSG00000280426, CIAO2AP1, PHF6, GAL3ST4, GAREM1, CAPN1, RNU6-936P, TRUB2, ENSG00000261190, SLC16A1, MMACHC, ENSG00000234872, RAB34, MAP2, AL031123.2,
AC037459.2, C7orf57, RNVU1-27, DMGDH, POLR3G, LRRC74B, CD81, SETD2, HOXC6, PXMP4, ZFP37, GABRG3, MCTP1, ENSG00000249359, AC138207.1, TSPOAP1, ENSG00000259669, ZNF688, ANKRD39, DHODH, ADCY6-DT, AL355076.2, ENSG00000251520, RELL2, MIR623,
SERTAD2, NPM1P30, WDR25, RNF19B, GABPB2, ENSG00000224322, RBAKDN, DNASE1, TAS2R18P, TMEM63B, BFSP2, ARHGEF16, MRNIP, ZNF593, HIF1AN, ENSG00000231529, SCARNA4, ACSL3, SIRT3, AC021491.1, RELT, SCNN1B, ARFGEF2, DPY19L4, USP54,
HMGB1P23, CYP1B1, GPR108, AC025030.2, AC005082.1, AL031848.1, KANK3, PDE4DIPP6, CCT3, PRKRA, LOC100288073, CYP4A43P, HMGN5, BATF2, LINC01787, FP325332.1, ANTKMT, CYP26A1, HERPUD2-AS1, IRF2-DT, ZNF443, NEIL1, AC073316.2, MRPL15, AC144836.1,
ENTPD8, ZNF773, PCDHB18P, PCDHA5, CACNA1H, EDIL3, VPS50, HINT1, RAP1GAP, CDH12, ENSG00000227711, FAM167A-AS1, AKR7A2, SCRN2, ZNF136, ENSG00000267858, MARCHF5, ENSG00000235338, SLC29A1, TTLL6, TMEM64, RNU6ATAC33P, CLTCL1, ERCC3, SLC25A44,
AL008721.1, SEC22A, TLE2, AL031593.1, SPA17, PLRG1, PAMR1, ZFAND3-DT, CACNA1G, ENSG00000258665, ACAD9, PPCS, AKT1S1, AC103591.3, ANKRD10, PRSS22, LGR6, SUN2, LOC124905267, ENSG00000272053, ENSG00000251345, YTHDF3, PCSK4, ENSG00000257074, AC022164.1,
AC073283.2, AC008738.1, TRIM2, LIX1L, FAIM2, AC007563.2, GADD45A, HNRNPDL, ENSG00000278382, TTC7B-AS2, TNNI1, FAM131C, EIF5B, RFC4, ZNF107, CEP89, MFF, USP15, SPTAN1, PRMT2IP, UBN1, LINC02958, CEP44, GORAB, SP100,
AC025165.5, RAPGEF3, HSD11B1-AS1, GRM8, SLC37A1, ERO1B, LOC124903883, CDIN1, DPM1, UBAP2L, ZNF84-DT, RAB11FIP4, DNAJB4, DGKB, ENSG00000230124, TDP2, LOC124900316, SULT1E1, LRRC34, CBLN2, BCO1, ZNF554, DDX24, ZBTB47, TRAP1,
FRYL, CACUL1, SPTBN2, RRAS, CRCP, POLR2L, FAM86C2P, SNORD104, RNA5SP280, ENSG00000264907, ACBD5, ENSG00000279840, ENSG00000283515, ENSG00000283485, KIF1C, ENSG00000226131, SLC4A8, RAB33A, CYREN, SLC25A25, CHPF, AC010320.4, PAPSS1, LOC283299, MYO18A,
RIPK1, KNOP1P2, TMEM40, H4C3, HS3ST3B1, EYA1, HNF1A, EFNA4, ATL2, APLF, PIK3CA, SH2D4A, CNNM2, RN7SL266P, MIR30C1, ZNF837, TFDP1, ENSG00000259703, ELN, ENSG00000253720, PEBP4-AS1, AL050403.2, SHROOM3, ENSG00000244560, TMCC1,
ENSG00000258392, AC064807.3, DZIP1L, MIR548A2, GARNL3, ENSG00000256343, RDH10-AS1, PRMT9, LCE1B, ENSG00000122043, HPN, PXN-AS1, SPRYD4, AC104187.1, ILKAP, RABGAP1L-AS1, IGFL4, MS4A15, MYO9B, AC025244.1, AC007278.2, AC010487.3, PRR14L, MYL6B, STRIP2,
RPL21P7, RNU6-79P, RASA2, ANKRD20A5P, NIPAL2, SPTSSA, STOML1, DBF4, KAT7, TFR2, NPEPPSP1, CCR2, PALMD, ENSG00000237603, LINC01584, NTNG2, AGR2, TMEM277P, SF3B6, MAB21L3, DECR1, LOC100506551, TALDO1, RBM34, OR5BB1P,
MBNL2, GYS1, RNVU1-21, ETV4, ZNF304, ENSG00000254887, NAE1, APC, DRC8, TGM2, SRSF5, ADAM17, LOC100506271, SLC2A2, ENSG00000279717, ENSG00000227487, PLA2G6, ENSG00000242267, TRAT1, DNAJC27-AS1, NGF, TSC22D1-AS1, SFTPC, OSCAR, TBC1D2,
ENSG00000241690, SRRM1, MMS19, ENSG00000259784, DPH7, RN7SL762P, SPATA4, RRAGA, MT1X, JPT1, NTN3, NET1, GRPEL2, SLC5A6, ENSG00000163156, VPS13A-AS1, CDK10, AC079906.1, MARK2, MAMSTR, RPS19P1, SEPTIN7-DT, CYP4B1, CFLAR, DYNLT4,
WARS2-AS1, PSMA3, CLIP4, ZNF736, IMMP2L, AC110716.1, ENSG00000226803, ENSG00000224403, MS4A6A, CDK6, ENSG00000254512, ATP6V0CP3, TP53I13, BFSP2-AS1, ANKRD11, ENSG00000251131, KNOP1, DEMA1, ABCB1, RBIS, RN7SL42P, LRCOL1, DNTTIP1, GCC2-AS1, MCCC2,
LOC283038, NDUFAF4, MORF4L1, TSLIG2, DYRK1B, ZNF585B, TBL1X, IDH3G, TPP1, ENSG00000226186, KLHL8, CLDN4, FAM41C, DCXR, BCL2, PPP1R7, LOC124903031, MT-TT, ELL, SLFN12L, ZG16B, PRDM2, MTX2, SESN3, ENSG00000271313,
AP001160.4, NR1D1, ENSG00000279100, C1orf220, ADGRL2, WASHC2FP, MBLAC2, RNU6-894P, ENSG00000257052, ENSG00000269032, LDHB, RABL2B, SENP5, ENSG00000280110, AC145207.2, HAUS1, ERICH1, PPFIA2, ENSG00000237797, SNAP25, DDX19B, TRAFD1, ENSG00000278410, LOC100421364, LINC03106,
AL133245.1, CPLANE2, SYNPO2L, DIP2C-AS1, ENSG00000279243, ENPP6, ARHGEF18, AC125603.1, ENSG00000273066, MAP1B, CISD1, ENSG00000228917, FBRS, RRM2B, AC103724.3, HP1BP3, UBE2W, TRAF5, UNC13D, AL392083.1, ITPKB-IT1, RHOJ, OTUD5, ENSG00000255518, ENSG00000223725,
AL591504.1, SPRING1, MIR3174, AC113382.2, ITGB6, ENSG00000231744, MIRLET7I, THAP6, PANK4, NIPBL, OLR1, DYNC1LI2, CENPQ, RPS20, ANAPC1, AC016229.2, S100A11, RUFY2, TMPRSS4, LINC01275, AC009803.3, HSPG2, RPL27, ENSG00000225808, TPRA1,
RANBP10, TOR1B, DSP, PPY, MYCT1, AC053503.5, RASSF1-AS1, GPATCH3, ALG3, ENSG00000249249, AL137802.2, KIFC3, ENSG00000203321, WBP11, ENSG00000255187, ENSG00000275387, SEPTIN2, CFAP20, ZNF521, ZNF566-AS1, ENSG00000214999, ACSM6, PRSS56, JUN, ENSG00000254066,
ENSG00000262660, CEP295NL, AC027796.1, KRT27, IFT57, ENSG00000227138, SV2B, CAV2-DT, CKMT2, LINC00879, F8, AC005899.8, RPL7AP10, RBMS1, PTGES3L, MAPRE2, PLS3, LIN37, MTDH, ENSG00000263396, TRIM46, FCRL3, RNY3P9, RPL21P20, FAM220A,
KATNA1, RPL34P8, SLC35D1, PSMA2P3, GPATCH4, ZNF540, DONSON, ANXA9, PPAT, ENSG00000283198, EEF1AKMT1, CDKN1C, FN3KRP, AC107905.1, MRRF, AC034238.2, MIR6735, ENSG00000260572, ENSG00000249096, ABHD17C, AC104461.1, PCSK7, ENSG00000228065, ACTG1P25, AC096736.1,
HEMK1, KRT14, ENSG00000239828, ENSG00000279257, NISCH, BARX1, SERPINA2, PPM1B, ENSG00000241385, PPP5D1P, PJA1, MIR920, GTF2E1, ENSG00000255267, AL445223.1, AP1S2, ZFAND2A-DT, IGLV1-47, ENSG00000250455, SIRT5, RAPGEF6, RSPO1, CES2, AC016876.3, ENSG00000267699,
RNU4-25P, AVPR1B, GATA2, LDLRAP1, CXCR2, TRAV8-1, ENSG00000278678, ALDH7A1, SERTAD3, ZNF737, INCA1, CREB5, TMEM131, LINC01567, TACC3, SURF6, UBXN2A, AC118345.1, RMST, ENSG00000213999, BACH2, MCCD1P1, ENSG00000184055, SRPRB, KLC4,
RPL3P4, ADGRE2, PPL, PNKP, LINC02706, MYMK, AC064801.1, AL009181.1, ENSG00000252139, ENSG00000263013, AC026726.1, AL731577.1, ENSG00000267287, OR4U1P, PEDS1, CLEC19A, UBFD1, CARS1, RPSAP31, SORT1, TSTD1, PATL1-DT, RPGRIP1L, STX4, GJB7,
GUSB, ASIC3, ZNF622, AL137856.1, GNL3, GOLGA3, DDI2, ENSG00000227181, ECHDC2, FRS3, DGKD, AL031118.1, AZIN1, MIR4281, KAZN, MSI2-AS1, FAAH2, RWDD1, RFXAP, SSC5D, MAP3K2-DT, NUB1, STMP1, SIRAL2, LRRC58,
OR4A40P, ENSG00000214369, AC108463.3, ENSG00000264187, RNU2-39P, CDC37L1, PKP1, FHL2, MYO18B, CLTC, TUBA8, SPECC1-DT, TUSC1, VPS13B, CCL15, GLCCI1, RNU7-102P, ABCB6, SERHL, DPP10-AS1, ENSG00000248925, ATG4C, AC010181.2, WDR53, ENSG00000242337,
LOC100533706, EEF1G, UNC13B, C6orf47, OR8G7P, NFE2L1-DT, ENSG00000268266, SSBP2, TAGLN3, SUPT20H, PKD1L3, SYTL3, DISC1, ENSG00000244573, HMGB3P6, CSAG4, HIGD1A, AC003982.1, WDR41, SLC16A11, SPAG9, GMPR, FBXL19, TTC7A, SCRIB,
ENSG00000241556, SEMA6D, RPL7AP12, TSPAN32, ENSG00000228295, SNORC, NAALADL2, TFAP4, HSD17B2, ASB13, ANKS4B, AL121917.2, C12orf76, RDM1, TLE5, MT-TD, AC099066.1, SELENOH, SLC39A9, FBXO5, MIR4317, ARHGAP9, ENSG00000256159, IQCK, TSPAN10,
GNE, BCAR3, ENSG00000231154, RTKN2, RECQL4, GLIS1, ARID4A, NKAPD1, LINC00578, ENSG00000279753, ENSG00000250716, IDI1, RPL34-DT, AC097639.1, RN7SL473P, CBX3, MED30, AK5, ARHGEF37, CCDC106, EXOSC5, ENSG00000279406, MRPL35P2, EFCAB3, PRUNE1,
EPHA6, ENSG00000274836, ENSG00000224807, DGKI, ENSG00000280162, ETV3, LIX1L-AS1, CLN8-AS1, MIR196A2, RAB15, CACTIN, THAP7-AS1, LINC00652, RABL3, JMJD4, LINC00473, ENSG00000257252, B4GALT3, OR10AB1P, DTL, CCDC146, DHX8, TSSK4, PGM1, RNF6,
ENSG00000229999, ENSG00000256100, RET, PCBP1, AP4S1, UQCRHP1, COMMD10, CHAC1, HM13-AS1, ENSG00000115239, LUZP1, ENSG00000253390, APEX1, TMEM167A, PRKD3, ZBTB8B, EFNB2, ARF3, RHOH, AL132712.1, HPCA, DLC1, MIR3178, RNU6-831P, ACD,
ITFG2, ABHD1, HAT1, ATXN1, EID2B, VWF, MZB1, ENSG00000278256, KSR2, ORMDL2, MTND1P15, MIR4729, C6orf120, AC233701.1, RPL10, ENSG00000213888, UGT1A5, RNF32-DT, RN7SKP135, GSN, RPL21P114, ZNF701, MPHOSPH9, GPT, DGCR2,
HSD17B12, TSPOAP1-AS1, AMZ1, GAS1, HOXA11, PLSCR3, SGK3, NTSR1, PACS1, MKKS, TESMIN, UPF1, SEMA4F, ZNF860, ENSG00000282199, SEC61A1, SLC38A11, ABCF3, ENSG00000270954, CRKL, OSTF1, CABLES1, RANBP9, ENSG00000241211, RPL32P13,
ZP3, KLHL32, AC027307.3, ABCD3, PLSCR1, AC111149.2, SNORD34, VMA21, PEX10, ENSG00000234107, RPL36AP27, FARSB, RP2, AL008638.3, TRBV27, ENSG00000277426, AC135050.4, ENSG00000259475, MISP, INHA, IFNA11P, C11orf65, EIF6, TRBV13, MIR548AA1,
MSS51, AL162412.1, FOLR1, ENSG00000233695, TRGVB, RN7SKP298, Metazoa_SRP, PRKAA2, E2F3, RPS18P7, TMEM177, APEH, PARG, TOMM20P3, ENSG00000258704, AC245088.2, SZRD1, PEAK1, ENSG00000212978, LINC02406, RN7SL831P, RN7SKP107, JAM3, CCDC136, ENSG00000254635,
LINC00685, SORBS2, MICAL2, CRYZL1, HEATR5B, ENSG00000237127, CENPP, FLNA, CCBE1, APOLTP, AC007342.5, ALPK1, CA13, U73169.1, RABEPK, PCSK5, ENSG00000279017, GGT7, CFAP54, SPMIP4, LOC124904721, LRRC37A13P, MRPL58, ENSG00000257953, ENSG00000130703,
COX5A, GET1, RNU6-1099P, PRSS46P, PFN2, BLACAT1, IQCJ, ENSG00000231700, KAT2B, AC078880.1, AC100778.3, ENSG00000227295, UVRAG, AC087257.1, ENSG00000267404, CDNF, AC007923.4, LINC01854, DHX29, PIEZO1, METTL18, YTHDF1, RPL13P5, OSER1, KCND3-IT1,
MTHFD1L, ENSG00000268163, ENSG00000181705, AC084262.1, SEPTIN7, ENSG00000261553, SLC1A2, MAML3, AC074050.4, ENSG00000261459, GLT8D2, ENSG00000265125, CFTR, LINC02514, ITSN2, LOC101927825, TAF6L, MCRS1, C12orf56, OLA1, RWDD2A, MED15, AL355312.2, C6orf62, KLF6,
SLC19A1, RN7SKP106, RNU6-748P, DNAJC18, DGKA, SMC6, RPS2, GPR78, AC009248.2, SLC25A36, DOHH, ZNF574, AL365356.4, TMEM9B, RNA5SP222, CD63, PCP4, ENSG00000213262, ENSG00000280232, ZNF321P, MIR3155A, ENSG00000235205, FAM86DP, LOC105376805, MIR8084,
HTR3B, GLG1, ATG10, ZBTB45, RNU6-468P, TRIB1, DYRK3, ENSG00000232953, ENSG00000256377, MAP2K4P1, HELQ, TSC22D4, SLC68A1, RN7SL592P, ENSG00000257407, AGPAT5, KCTD13, RSAD1, GK, TUBA1B, ENSG00000257139, NEDD8, RYR3, GRK4, ENSG00000231210,
MSH5-SAPCD1, PRPSAP2, ENSG00000249786, PSMD14-DT, EML6, ZNF174, MIR548AQ, ENSG00000228288, ASB6, ENSG00000255507, ENSG00000229087, WSCD1, LOC100130331, ZNF808, ARMH3, ENSG00000214003, COMT, ABCA17P, CNBP, TMED4, TLX2, MORN3, LINC00710, SLC27A3, ZNF800,
NEB, ENSG00000268364, UGDH, SLC12A2, PTP4A1P3, HEXIM2-AS2, MIR5680, RNF19A, CHCHD4, CLASRP, DNAAF3, SLC10A3, FLVCR2, AC009163.1, AC008543.5, AL139349.1, CREB3L4, NOL6, SNORD90, LOC100288637, ENSG00000277746, UICLM, SELENOV, ENSG00000105793, FGF10-AS1,
BBLNP1, NDUFAF3, WDR11, AC025265.2, GRIK4, OARD1, PSMG1, SLC24A4, WSPAR, PRR29, KLF4, NRXN1, NPAS4, UBXN7, TBC1D29P, KRTAP19-1, PPM1H, CYTH3, RABEP2, TXN, ASS1, CDKN2D, CPAP, CYB5B, VPS28,
ENSG00000244932, HM13, ERCC4, MRPL49, LRRC34P2, SIDT2, GRHL2, NDEL1, XPO1, ENSG00000262880, TRIM66, INPP5J, MRPS17, OIP5, ENSG00000279965, NUP210, S100A9, LINC01551, ENSG00000245281, GMPS, PBX2, SYNJ1, LPGAT1, CALB1, LINC00898,
CHRNA9, TMOD1, KRT79, SCARB2, AP001107.3, RNU6-119P, FLJ46284, AL121987.1, CCP110, ADCK2, CKAP2-DT, BLVRB, SMKR1, COL27A1, ENSG00000233008, ANGPTL1, ERCC1, MORC2, RNF2, APH1A, AGR3, AC021549.1, HS3ST1, DRAM2, LYAR,
LOC101928628, FTH1, SH3GLB2, RNF157, MIR5587, AL512662.1, MIR4633, COX7A2L, RPS26, HCN2, CYB561, LINC00467, PDCD4, FYRD1, MIR5008, FPGT-TNNI3K, MAN1C1, AL132857.1, MADCAM1, PARD6G, LINC03011, OTUD1, TRAPPC6A, LOC100128210, AC244034.2,
AC016831.1, MMP7, LINC00967, ZSCAN26, FOSL1, LMO1, ENSG00000259301, ENSG00000276073, ZNF460, PPP6R3, ALDH1L1-AS1, LOX, ENSG00000267140, GGCX, ENSG00000255159, TRMT11, LINC02734, PRDX2, ST6GALNAC4, RAB5IF, ABCG2, ADORA2A, ENSG00000237637, RUFY1, CCDC28B,
PHF13, ATP6V1G1P2, SIK3, SLC35A5, YRDC, RPTOR, ENSG00000262587, ENSG00000249916, LINC02516, ATP8B2, ENSG00000257920, SKIC2, PIGK, MYORG, CACNA1D, ENSG00000283201, TMEM39B, CTSS, SGTA, TP53RK, LIN7B, CREG1, CKLF-CMTM1, ENSG00000279901, ENSG00000256632,
KRTAP10-9, TFB2M, PLXND1, GOLT1A, ENSG00000267188, PLXNB1, RRAS2, OR5M9, AL662797.1, CARD14, LOC107986453, TRIM47, DPRXP3, RHPN1-AS1, DERL3, ZRANB2-DT, RNU7-30P, ENSG00000263212, RBBP8P2, PRELID3BP5, ENSG00000253777, AXIN2, BSG, USP26, DMTF1-AS1,
PTHLH, TTC8, VPS54, MOSMO, RPL23AP52, ENSG00000235237, ENSG00000272994, CTTNBP2, ENSG00000218189, RASL11B, RN7SL52P, AL645941.3, CA9, BEND5, NENFP3, ANGPTL2, FBXO42, MAP3K9, BZW2, SSX2IP, CREB3L1, SESN1, B4GALT2, ZNF230, ENSG00000230157,
WNK2, RNU7-99P, ATP2C1, OSBPL10, RNU6-464P, SAMD7, LOC124900532, AC021534.1, FOXA2, CCDC86P2, DUSP26, COASY, ARHGEF19, TM7SF3, ARHGAP21, MTPAP, SLC38A4, MYCN, KCNAB2, FXNP2, LOC124904072, MTCYBP18, ATP8B1, SACK1A-AS1, CTNNBIP1,
TULP3, INTS7, RRM1, ENSG00000260608, GPHA2, KIF19, SERPINI1, ACTR10, MADD, ENSG00000260729, ZFAS1, CSTF3, FLG-AS1, DUS1L, AC083900.1, TRGJ2, C2orf68, ABHD2, PHGR1, NADK2, ACACB, DLL3, MCCC1, HIGD1B, ENSG00000260851,
HLA-DQA1, AVPR1A, ZNF286B, MAPT-IT1, TOR1AIP1, ENSG00000250850, RPS16, ITGB8, AC027097.2, NIPSNAP2, C1orf74, SLC22A5, ENSG00000224493, DNAAF11, EFHC1, PDZD9, LOC105375341, TMEM127, PRSS2, SNORD15B, LOC124900536, MED23, LOC124909401, AL357833.1, ENSG00000258288,
HGFAC, NUDT19, NFIB-AS1, VAV3, PPP4R3A, RB1CC1, RAB6C, BNIP3P25, CCDC180, CCDC116, LINC01409, TGFBRAP1, EXOSC7, AC145207.1, ARHGAP28, RPS15P2, ENSG00000253415, ELOA-AS1, RPS15AP13, ENSG00000260545, NDUFAF8, LOC124903750, LINC01707, DDN-AS1, LRRC51,
ENSG00000214880, NCAM1-AS2, ARAP2-AS1, SNTG1, LRRC14B, ATP2C2, MLLT3, ENSG00000226853, RNA5SP496, UQCC5, LINC02563, CTDSP2, TMEM69, ENSG00000255210, ENSG00000226952, IGSF5, YBEY, ENSG00000229694, CEP20, AC148477.2, DOCK2, HNRNPUL1, MKS1, ADAMTS1, SNUPN,
PPT2, TATDN2, PICALM, CHD2, SLC25A1P5, ENSG00000267261, ZNF507, AP003306.1, MINDY2-DT, ENSG00000259799, ALYREF, SPEG, RPS4X, PCLO, PA2G4, ENSG00000280890, ARHGAP18, UTP15, EOGT, LOC124901122, GSTP1, RN7SKP16, FGF18, YTHDC1, AC108482.1,
ENSG00000255054, AC006026.3, AC068189.1, SMIM47, CHD9, OCIAD2, SH3BP2, RTRAF, SRP68, LOC100130612, LINC02980, CHRNA4, GSDMD, LINC00276, RN7SL306P, ITGA11, ENSG00000256950, UBR5, MYL11, AL021707.3, LINC01972, MFSD6, LINC02511, GLE1, NDRG1,
ZNF487, PCBP2P4, LINC02908, ENSG00000243930, BCHE, ASB16, MRE11, CROT, TBC1D8-AS1, HSF1, USP34-DT, ENSG00000275201, CLCN2, ENSG00000269514, BNIP3P22, PSME3, PSMF1, CEP68, ATPAF2, CTXN1, ENSG00000254286, FALEC, SMARCA5, TOX3, IL1R1,
ANKRD26, UGGT2, POLE, AC008897.2, SOWAHA, NHSL3, YBX2, ENSG00000272931, RNU7-46P, GFI1B, BTG2, KDM1B, VEZT, ZNF497, MAPKBP1, SPATA31G1, MYO1D, AC092436.3, MAN2B2, MCM9, RNF32, ZBTB16, DMD, OTUD4, RPS6KA2,
SNORA10B, SLC38A2-AS1, ENSG00000254638, FGL1, EXTL3, MATCAP2, ENSG00000276206, AC012313.7, BIRC3, SMARCA2, PNP, ENSG00000255007, E2F3-IT1, ENSG00000231424, ENSG00000230112, MAN1A2, PLA2G4E, ENSG00000225236, NOP14, STARD10, NRN1L, AL390037.1, AC124057.1, LOC107985688, ENSG00000226843,
CFAP57, BCL2L1, AL442128.2, RAD50, RNF38, DNM2, OR8X1P, IQSEC3P3, CEP250, CACNG2, HSD3B2, PCNX4-DT, OSR1, SLC26A7, EPS15-AS1, NELFA, CYP51A1, PCMTD1, ENSG00000233661, ENSG00000224367, LATS1, MIR5681A, NLRP9, ENSG00000279602, AC134312.1,
TERF1, ICA1L, LINC01876, EMC1-AS1, PPP1R14B, KIAA0753, ASIC4, ARIH1, UPP1, GNGT1, ENSG00000234323, AC008011.2, ENSG00000266312, CEP104, HSH2D, ENSG00000226856, AFMID, RPL17P44, KRTAP12-2, RN7SKP92, LRRC52-AS1, SIPA1L2, LINC00687, AL583852.1, AC012363.1,
CREB3L2, TDRD9, ENSG00000223813, H6PD, CEP41, C2CD3, RNVU1-14, UBAC2, FABP12, ENSG00000213411, RNU1-82P, ENSG00000252410, ENSG00000248578, LRRC9, STARD4, ENSG00000224452, AC127024.5, MSC-AS1, CDC73, CCDC18, PANK3, FBXO38, TSC2, GABPB1, PPIB,
ARHGAP1, PAG1, YTHDF2, ENSG00000225487, NECTIN1, CABP4, IFT22, RNF13, ENSG00000279708, SSR4, ENSG00000269811, UBE2B, DCLRE1B, MXI1, ABTB1, ENSG00000272772, CCNJL, SUV39H2, ENSG00000141979, ENSG00000225336, ENSG00000181355, SRRM3, LOC317727, SIRPD, SAMD11,
ZC3H7B, IDNK, SEL1L3, KRT40, AC114814.1, LOC107986749, BCRP2, FHOD1, RPSAP12, NEK3, ZC3HAV1, ENSG00000105889, ENSG00000230428, CBLL1, SCEL, C1QTNF1-AS1, LOC124900270, ZNF345, RNA5SP80, DOT1L, 7SK, KATNAL1, NRAS, COL4A2, GABARAP,
FADS3, TMA16, SLC47A1P1, AP000692.2, AL589765.7, TARS3, DIABLO, RNU6-1300P, B4GALT1-AS1, RUBCNL, AC100835.1, C7, ABCA7, OR8B4, DPH1, S100A4, AC096631.1, ENSG00000282527, LOC402192, ENSG00000279946, MAG, ENSG00000246560, AC011468.5, RN7SL308P, FAM178B,
BMS1, ENSG00000283366, RNU6-1305P, TRAPPC3, UQCRFS1-DT, ATG12, BPNT2, LOC105274304, AGGF1P8, AL606534.3, BOLA3, SNX8, CTDNEP1, FER1L6-AS1, ENSG00000271500, ENSG00000250519, AC093677.2, FMO6P, C8orf76, MAP4K1, ENSG00000255104, C8orf17, COLQ, RBM14, ENSG00000273269,
GPR161, DEF8, ENSG00000278963, ADGRB1, CRYBB2P1, NRG2, ACBD4, LOC102723536, PPP6R1, DBX1, GPD2, ARMC1, PNPLA5, NR4A1AS, PNRC1, RHBDD1, ENSG00000279361, LRP8, CORO6, H3P7, CHD1L, C12orf74, TRAPPC12, AP000462.1, CAMK2N1,
HMGN4, SLC5A1, ASB15, ATF5, SNPH, GPRC5A, RSL1D1, BDNF, RPL21P57, ELP6, METTL14, H2AC8, AC013403.2, AC098934.4, IDH1-AS1, LINC02221, RN7SL559P, RXRG, EYS, PES1, SCNN1D, AC079305.1, CSNK2B, HOXB-AS3, AC007656.1,
THAP8, IL18R1, ENKD1, SLC39A7, GTPBP8, RN7SKP207, RNU6-431P, G6PC2, PIGM, ZNF276, OAZ1, AGPAT3, RFPL4AP1, AADACL2, ENSG00000283000, ERICH5, ENSG00000268975, COP1, SERTAD4, ADAM15, AP002807.1, ENSG00000261067, TKT, ENSG00000274760, AL139124.1,
MIR223HG, ATG16L1, AC023302.1, TMEM274P, ENSG00000274915, SLIT1, WASH3P, RN7SL449P, ENSG00000259943, AC016831.6, WRNIP1, UPRT, ZNF816, ASB16-AS1, IL11RA, KRIT1, PPFIBP1, CDC123, RNU4-47P, MDM2, NDUFA6, ACSS2, AC091965.1, ZBTB20-AS4, KCTD12,
TMEM203, GLI4, ENSG00000255292, NDUFA5, GP6, HMGN2, ORMDL1, TUFT1, LINC00426, BCAS3, MTCP1, STRIP1, ENSG00000270024, ZNF462, ENSG00000243583, ARL4A, RNA5SP272, VASP, NHLRC4, IL6, XNDC1N, AL161669.3, ENSG00000255780, MIER3, ENSG00000227486,
HDGFL3, BCR, CDV3, ESRRA, ECPAS, EPC2, NHLRC2, INO80E, PCED1A, DOK6, LINC01393, SMYD3, ENSG00000241143, ELOC, FGR, BAIAP2L1, NIBAN3, AC005013.1, AC005746.3, ZDHHC22, RNU5B-1, AL109811.4, PLEKHG4, TMEM101, RNVU1-6,
LINC01139, ANKRD33, TSHZ1, NUDT7, LOC124904806, STMN3, EXPH5, MX1, TRAV41, DCTN6-DT, LOC339298, AL353708.3, SH3D19, LINC00908, ENSG00000174840, PALM2, PCF11, ENSG00000255513, RNVU1-2A, MT-RNR1, LINC01260, PIRT, ENSG00000237674, FH, DDX41,
ENSG00000269021, NBAS, CHD7, SCGB1D2, RPL36AP47, ENSG00000277227, NEFM, EIF3E, ADAM7-AS2, RPL7L1, BTBD3, AL161734.1, CIZ1, RAB25, CHRNA7, KANSL1, OR4D6, EEF1AKMT2, ENSG00000260170, BTBD7P2, AC006483.2, FURIN, SLC13A3, ENSG00000171570, ZSWIM3,
RHOBTB3, USP20, GRM7, AP005202.1, ENSG00000255714, SLC30A7, CKB, BPIFB6, CHKB, MAST3, CFAP92, TFEB, MT-TV, ENSG00000283224, NUS1, RNU6-1208P, MYBPHL, ENSG00000279684, VWC2L-IT1, PAX9, DTD2, ERICH3, ENSG00000239736, C9orf50, MIR375,
XYLT1, ENSG00000233708, LINC02243, AC127002.2, CDON, RNU6-1263P, EIF4G2, SLA, GPD1L, HSPH1, STX7, AL356488.2, CCDC181, ASB8, RNU6-414P, EFR3B, CCM2, LIMK2, TLN2, DCP1A, RAB10, GLB1L3, SIPA1, NRG1, SEL1L2,
KIAA1191, RNF25, KCNH6, NHLRC3, RHOQ, ALPI, AL050327.1, USP32, PRMT2, MIGA1, SNORD84, ENSG00000274272, ZNF652, TRIM37, ENSG00000273784, MRTFB, FAM181A-AS1, MIR548AG2, RPL23AP79, ST8SIA5-DT, AC008875.1, ZBTB7B, MIR141, RRP1B, PARP2,
SLC46A3, LINC00664, C1orf50, AC005785.1, COX20, ENSG00000235683, UPP2-IT1, KIF26B-AS1, RPL35AP6, CKS2, RN7SL552P, AC104985.2, RTN4IP1, PSPC1, AC113398.2, ENSG00000279152, RN7SL731P, MTCO1P49, SLC33A2, ENSG00000268133, MASCRNA, SS18L2, ENSG00000237301, CCDC122, ENSG00000213117,
COQ8A, MIR4776-2, CENATAC, ENSG00000226520, TUBB8P1, IKBKB-DT, AC117386.2, RGS5, ENSG00000225173, DPF2, SPOPL, CLK3, RPL7P25, DLX1, ARHGEF17, ENSG00000234350, GRIK3, AC015813.1, RIOX1, NXPH4, PLEKHM1, ZNF236, NQO1, PINK1, UBXN11,
CLNS1A, TRIR, SCN4B, OGG1, LIG4, YARS2, LINC01414, FBXO33, WNT5B, AC025262.1, TDRD7, AC112484.1, ZNF394, SLC38A1, MEF2C, AC138028.6, RN7SL862P, AC074286.1, TILRLS, MT2A, ENSG00000228274, MIR1282, DENR, IK, LOC124900461,
AC099509.2, ENSG00000270435, ZNF585A, RNU6-751P, TBC1D23, PACRG-AS3, ST8SIA4, ADORA1, ENSG00000205312, ITGA3, ELF2, ENSG00000267506, UPF3A, MLEC, SLC1A7, ZC3H15, H3P3, LGI2, RUSC1-AS1, LOC105372165, AC135048.3, PRRT1, MRPL13, RPL5P21, ENSG00000233613,
B4GALT5, EHD3, PTGES3L-AARSD1, FAR2-AS1, CCAR2, AC092944.1, UTP3, SDK2, NPL, ENSG00000204422, HACL1, CHID1, OTUD3, U4, MOSPD1, MRPL16, MLLT11, SLC1A5, ENSG00000263082, ENSG00000280057, C1orf105, CEP131, INO80B, HYCC2, AC017104.3,
SLC28A3, TDRKH-AS1, MVD, ZDHHC1P1, ENSG00000274322, CTSB, LRRIQ1, ENSG00000236382, CYB5A, AC074044.1, PROCA1, C1QTNF1, IL23R, BCS1L, RNA5SP305, ZNF285, DUSP12, NYAP2, CRPPA-AS1, GBP1P1, ZNF438, IMP4, PRSS16, CASP5, AC051619.4,
VPS29, MIR642B, ANKRD45, CLSTN3, FRAS1, SACK1E, FHIP1A-DT, ENSG00000253623, TOMM22, KIRREL3-AS3, ENSG00000230993, ZNF8-ERVK3-1, LEO1, SEC11C, PPP1R3C, FILIP1, C21orf58, RN7SL469P, ENSG00000205971, TSACC, ENSG00000280167, SMIM26, TAGLN2, LINC02809, ZNF653,
MPP3, RASSF8, TM2D3, HID1, STAMBP, NCBP2-AS1, ADCY3, HCFC2, AP003068.1, SDR42E1, AL139193.1, MDGA1, PTPRF, PDGFRL, PLXNA4, LRRC47, TRPC7, DAG1, ENSG00000253125, SMYD2, MTNAP1, TRIM56, IRX1, CANX, PKIB,
EGLN2, VNN2, COL6A4P1, RBM4B, TMEM116, PAM, CYTIP, ENSG00000258461, SFXN4, TMPRSS11GP, PEX11G, PEX39, ENSG00000225842, LONP2, ENSG00000270849, LINC00927, ENTPD5, DDX31, PTPN11, ENSG00000259641, ZNF511, MCTP2, IFI27, NAT9, ENSG00000278998,
LYRM1, OAZ3, ENSG00000257839, POLR2E, CORO1B, PAAF1, KRTAP10-8, TNFRSF11B, ENSG00000202433, PPIAP93, POPDC1-AS1, AC090193.1, PTPN6, UBE2N, ABHD11, PLAC8, GJB1, LOC100421116, ENSG00000258186, TLCD3B, TNC, DESI1, NRL, FASTKD1, FLJ13224,
FAM174C, ENSG00000279605, RN7SL2, IFNA8, RNF212, LOC124900535, LOC105374593, NDE1, PRPH2, STYX, AC074135.2, EFNA4-EFNA3, ENSG00000206828, ENSG00000234262, ST8SIA6-AS1, LACC1, ENSG00000166104, CAST, CCS, AL512604.3, MICOS13, CCDC137P2, ZNF772, BCKDHA, TAB2,
IGSF10, INAFM1, CDC14A, TBR1, ENSG00000275801, STX8, FXR2, CRYZL2P, ABCC1, EGLN3, MARK2P10, LINC02851, MTND2P7, OR8B6P, HRAS, LINC01686, ABCC5-AS1, UBL3, AC087277.2, ENSG00000258677, ENSG00000258675, KIAA1671-AS1, DNAH14, UCKL1, H1-9P,
ENSG00000181135, HPS3, CDC42SE1, CDK9, SCAND3, FPGS, MARCHF6-DT, ZCRB1, ENSG00000272277, ENSG00000259404, CLEC2L, DSEL, SLC51A, NSMF, PKP2, ENSG00000218233, AC004771.4, PPP1R1A, C1orf122, ENSG00000254119, ENSG00000250576, SLC5A8, COX15, SLC47A2, CALML6,
SERPINA9, ENSG00000150732, AL445423.1, VPS11, ENSG00000253654, RPL24P3, MIR4429, RNA5SP436, AC017083.1, YJU2, EPB41L5, AMPD2, CLDN16, SERPINB3, ZNF875, ENSG00000261884, LOC124904411, ENSG00000280400, AC105227.1, AC011731.1, NPAS1, HAX1, AC145285.6, IGHV3-30-2, AC005692.2
